uterine carcinosarcoma
Rattus norvegicus, Alliance of Genome Resources disease annotations

A uterine body mixed cancer that has material basis in both endometrial carcinoma and sarcoma.

Identifier: DOID:6171
Synonyms: Carcinosarcoma of uterus; malignant mixed mesodermal (Mullerian) tumor; malignant mixed Mullerian tumor; Malignant mixed Mullerian tumour of uterus; mixed mesodermal (Mullerian) tumor; mixed mullerian sarcoma of uterus
Parent terms: is a uterine body mixed cancer; is a carcinosarcoma
Evidence codes: IEA electronic annotation

Associated genes (3):
- Cdkn2a (cyclin-dependent kinase inhibitor 2A): marker via orthology, IEA based on CDKN2A (Hsa)
- Cdkn2b (cyclin-dependent kinase inhibitor 2B): marker via orthology, IEA based on CDKN2A (Hsa)
- Kit (KIT proto-oncogene receptor tyrosine kinase): marker via orthology, IEA based on KIT (Hsa)
